Organism: Homo sapiens
Source: Probes & Drugs

Targets (5):
- FGFR1 (fibroblast growth factor receptor 1): biochemical pActivity 5.8
- KDR (kinase insert domain receptor): biochemical pActivity 6.96
- KIT (KIT proto-oncogene, receptor tyrosine kinase): inhibitor; biochemical pActivity 8.0
- PDGFRB (platelet derived growth factor receptor beta): inhibitor; biochemical pActivity 7.6; cellular pActivity 7.0
- RET (ret proto-oncogene): inhibitor; biochemical pActivity 8.12

Compound: KBP-7018
